gastric inhibitory polypeptide receptor binding
Mus musculus, Gene Ontology annotations

Binding to a gastric inhibitory polypeptide receptor.

Identifier: GO:0031767
Parent terms: is a G protein-coupled receptor binding
Aspect: molecular function
Evidence codes: IEA electronic annotation; ISO sequence orthology

Genes annotated directly (2):
- Gcg (glucagon): enables, ISO
- Gip (gastric inhibitory polypeptide): enables, IEA; ISO
